# SURF1-related Charcot-Marie-Tooth disease type 4

Organism: Homo sapiens
Source: Orphanet rare diseases and associated genes

A form of Charcot-Marie-Tooth disease type 4 characterized by childhood onset of severe, progressive, demyelinating sensorimotor neuropathy manifesting with distal muscle weakness and atrophy of hands and feet, distal sensory impairment (vibration and pinprick) of lower limbs, areflexia, severely reduced motor nerve conduction velocities (25 m/s or less), and lactic acidosis with mitochondrial complex IV deficiency. Patients may also present kyphoscoliosis, nystagmus, hearing loss, cerebellar ataxia and/or brain MRI abnormalities (putaminal and periaqueductal lesions).

Associated genes (1):
- SURF1 (SURF1 cytochrome c oxidase assembly factor): disease-causing germline mutation(s), PMID:24027061

Identifier: ORPHA:391351
Parent terms: is a Mitochondrial oxidative phosphorylation disorder due to nuclear DNA anomalies; is a Neurometabolic disease; is a Charcot-Marie-Tooth disease type 4
